negative regulation of vesicle fusion
Mus musculus, Gene Ontology annotations

Any process that stops, prevents, or reduces the frequency, rate or extent of vesicle fusion.

Identifier: GO:0031339
Synonyms: down regulation of vesicle fusion; down-regulation of vesicle fusion; downregulation of vesicle fusion
Parent terms: is a negative regulation of organelle organization; is a regulation of vesicle fusion; is a negative regulation of transport
Regulates: negatively regulates vesicle fusion
Child terms with annotated genes: negative regulation of SNARE complex assembly (3)
Aspect: biological process
Evidence codes: IEA electronic annotation; IMP mutant phenotype; ISO sequence orthology

Genes annotated directly (4):
- Abhd17a (abhydrolase domain containing 17A): involved in, IMP PMID:38198890
- Coro1a (coronin, actin binding protein 1A): acts upstream of or within, IMP (negatively regulates vesicle fusion) PMID:24270184
- Syt4 (synaptotagmin IV): involved in, ISO; IEA
- Tbc1d4 (TBC1 domain family, member 4): involved in, ISO

Further genes annotated to more specific terms (3):
Ankrd27 Prrt2 Trim9
